vascular cancer
Homo sapiens, Harmonizome dataset DISEASES Text-mining Gene-Disease Association Evidence Scores

A cardiovascular cancer that is located_in blood vessels. (Human Disease Ontology, DOID_175)

Set type: disease
Association: gene-disease associations from automated text-mining of biomedical literature
Measurement: association by text-mining

Genes (164):
MLANA, CD34, TFE3, HBA1, F8, HBA2, CALD1, CAMTA1, VHL, WWTR1, SLC2A1, PROX1, FLT4, MTOR, PDPN, TSC2, MITF, SNRK, SYP, LYVE1, ENO2, RHEB, CTSK, FGF2, ELOB,
ESAM, FLT1, AJUBA, TIAM2, KDR, CD68, TIE1, TAP1, S100A5, SMTN, S100A3, VWF, SLC35G5, HOXA3, TP53, RPS6KB1, PSME1, PLA2G12A, GLMN, SDHB, VEGFA, TYR, EWSR1, VEGFC, ANGPT2,
ENPEP, HOXD3, STAB1, SDHA, SMARCE1, ZFP36, TTK, CDH5, SDHD, THBD, PAX8, MAML1, ANO1, SOX10, RREB1, AQP9, ELOC, FLI1, AKT1, WT1, SMUG1, HIF1A, RPS6KB2, ANTXR1, CUL2,
SDHC, BID, CCND1, PGR, FES, LTBP3, ANPEP, GADD45A, CALB2, TAC1, CTAG2, PROM1, RGS5, DES, PTPRJ, PMEL, LTBP2, PLAU, NTRK3, S100A1, HOXA5, ATF2, ARNT, LAMA2, CDKN2D,
SOX11, ELL, NF1, YAP1, KRT15, PIGF, TNFRSF8, VIM, MKKS, S100A2, PDGFC, DNTT, CLDN11, THBS2, KIT, EPAS1, ALPG, PGLS, APOD, CHGA, MUC6, CASK, WIPF2, CLEC3A, CLEC2B,
PNMT, NEFH, CLEC10A, NCAM1, CLDN5, GFAP, KRT14, MB, PRCC, CLTC, PAX2, B3GAT1, NONO, TYRP1, S100P, MYH11, CDKN1C, TSC1, AMD1, MAG, KRT8, MUC2, KRT5, MUC5B, KRT20,
PLAT, BCL2, S100B, MUC1, KRT7, RTN4R, SMARCB1, ASPSCR1, S100A6, AMACR, HNF1B, GPC3, KITLG, MYOG
